optic primordium
Danio rerio, ZFIN single-gene phenotypes, by affected structure or process

Portion of tissue that is part of the anterior neural keel and will form the optic vesicle.

Identifier: ZFA:0000570
Synonyms: eye field
Parent terms: is a anatomical entity; is a portion of tissue; part of anterior neural keel
Aspect: zebrafish anatomy

Genes whose perturbation gives this phenotype (12):
- aurka (aurora kinase A): (immature) WT + MO1-aurka ZDB-PUB-130204-4
- chsy1 (chondroitin sulfate synthase 1): (fused with optic primordium) WT + MO1-chsy1 + MO3-chsy1 ZDB-PUB-101209-19
- fzd5 (frizzled class receptor 5): (decreased size) WT + MO1-fzd5 ZDB-PUB-060602-1
- marchf5 (membrane-associated ring finger (C3HC4) 5): (decreased amount) WT + MO1-marchf5 ZDB-PUB-200108-24
- nolc1 (nucleolar and coiled-body phosphoprotein 1): (malformed) WT + MO1-nolc1 + MO2-nolc1 ZDB-PUB-120202-16
- prr7 (proline rich 7 (synaptic)): (decreased distribution) WT + MO1-prr7 ZDB-PUB-171019-21
- racgap1 (Rac GTPase activating protein 1): (decreased size) racgap1<ta52a/ta52a> ZDB-PUB-160625-7
- rax (retina and anterior neural fold homeobox): (malformed) rx3<s399/s399> ZDB-PUB-091221-5; (increased amount) rx3<ne2611/ne2611> ZDB-PUB-221216-25; (increased distribution) rx3<ne2611/ne2611> ZDB-PUB-221216-25
- rps19 (ribosomal protein S19): (decreased size) WT + MO2-rps19 ZDB-PUB-080610-9
- tcf7l1a (transcription factor 7 like 1a): (decreased size) tcf7l1a<m881/m881> ZDB-PUB-190220-2; (decreased amount) tcf7l1a<m881/m881> ZDB-PUB-190220-2
- tnfsf18 (TNF superfamily member 18): (shape) WT + MO2-tnfsf18 ZDB-PUB-090716-24; (hypoplastic) WT + MO2-tnfsf18 ZDB-PUB-090716-24
- vrtn (vertebrae development associated): (decreased distribution) vrtn<sdu1> ZDB-PUB-170921-8; (decreased distribution) vrtn<sdu1/sdu1> ZDB-PUB-170921-8
